kinetochore microtubule
Canis lupus familiaris, Gene Ontology annotations

Any of the spindle microtubules that attach to the kinetochores of chromosomes by their plus ends, and maneuver the chromosomes during mitotic or meiotic chromosome segregation.

Identifier: GO:0005828
Synonyms: pole-to-kinetochore microtubule
Parent terms: is a spindle microtubule
Aspect: cellular component
Evidence codes: IBA biological aspect of ancestor; IEA electronic annotation

Genes annotated directly (4):
- BBLN (bublin coiled coil protein): colocalizes with, IEA
- KNTC1 (kinetochore associated 1): is active in, IBA | located in, IEA
- RAB11A (RAB11A, member RAS oncogene family): colocalizes with, IEA
- ZW10 (zw10 kinetochore protein): is active in, IBA | located in, IEA

Genes annotated directly: located in, IEA (9):
CENPE, CHMP1A, CHMP2A, CHMP2B, CHMP3, CHMP4A, CHMP4C, CHMP7, KIF18A
